Organism: Homo sapiens
Source: Enrichr library Rummagene signatures
Set type: gene sets mined from supplementary tables of open-access papers
Resource: https://rummagene.com/

Labelled down (15):
ARFIP1, FAIM, ARHGAP11A, CBARP, CMTM3, PDE6C, ENTPD6, SAXO6, DNASE1L1, AKT1, SLC9B2, OR2A14, RIOX2, EPS8L2, DIRAS2

Gene list: PMC8634188-2020 254987 DEBOER TABLE SUPPL.xlsx-2 Fold Down-2 Fold Down In All 3 Groups
Study: PMC8634188
